Organism: Homo sapiens
Source: Gene Ontology annotations
Aspect: biological process
Evidence codes: IDA direct assay

Genes annotated directly (1):
- KLF9 (KLF transcription factor 9): involved in, IDA PMID:22711835

GO term: cellular response to cortisol stimulus
Any process that results in a change in state or activity of a cell (in terms of movement, secretion, enzyme production, gene expression, etc.) as a result of a cortisol stimulus. Cortisol is the major natural glucocorticoid synthesized in the zona fasciculata of the adrenal cortex; it affects the metabolism of glucose, protein, and fats and has appreciable mineralocorticoid activity. It also regulates the immune system and affects many other functions.
Identifier: GO:0071387
Synonyms: cellular response to hydrocortisone stimulus
Parent terms: is a response to cortisol; is a cellular response to glucocorticoid stimulus; is a cellular response to alcohol; is a cellular response to ketone
